Cell type: Primary decidua zone, Blastoid
Species: Mus musculus
Database: singleCellBase
Papers: Self-Organization of Mouse Stem Cells into an Extended Potential Blastoid
Tissue: Blastoid

Markers, PMID 31846649 (1):
- Ptgs2 (prostaglandin-endoperoxide synthase 2)
